Organism: Homo sapiens
Source: Harmonizome dataset HuGE Navigator Gene-Phenotype Associations
Set type: phenotype
Association: gene-phenotype associations by automated GWAS curation
Measurement: genetic association by text-mining

Genes (11):
- CYBA (cytochrome b-245 alpha chain)
- CYP2D6 (cytochrome P450 family 2 subfamily D member 6 (gene/pseudogene))
- FCGR2A (Fc gamma receptor IIa)
- FCGR3A (Fc gamma receptor IIIa)
- FCGR3B (Fc gamma receptor IIIb)
- HLA-A (major histocompatibility complex, class I, A)
- HLA-B (major histocompatibility complex, class I, B)
- HLA-DRB1 (major histocompatibility complex, class II, DR beta 1)
- MPO (myeloperoxidase)
- NQO2 (N-ribosyldihydronicotinamide:quinone dehydrogenase 2)
- TPMT (thiopurine S-methyltransferase)

Gene list: Agranulocytosis
